# reducing body myopathy 1A

Organism: Mus musculus
Source: Alliance of Genome Resources disease annotations
Evidence codes: IEA electronic annotation

A myopathy that is characterized by by the presence of intracytoplasmic inclusion bodies strongly stained by menadione-linked alpha-glycerophosphate dehydrogenase in the absence of substrate, alpha-glycerophosphate, with infantile or early childhood onset, and that has material basis in mutation in the FHL1 gene on chromosome Xq26.

Associated genes (1):
- Fhl1 (four and a half LIM domains 1): implicated via orthology, IEA based on FHL1 (Hsa)

Identifier: DOID:0080090
Synonyms: RBMX1A; severe X-linked reducing body myopathy 1A with infantile or early childhood onset; severe X-linked reducing body myopathy, early-onset
Parent terms: is a X-linked dominant disease; is a Reducing Body Myopathies
